extracellularly ATP-gated monoatomic cation channel activity
Danio rerio, Gene Ontology annotations

Enables the transmembrane transfer of a monoatomic cation by a channel that opens when ATP is bound by the channel complex or one of its constituent parts on the extracellular side of the plasma membrane.

Identifier: GO:0004931
Parent terms: is a excitatory extracellular ligand-gated monoatomic ion channel activity; is a ATP-gated ion channel activity; is a ligand-gated monoatomic cation channel activity
Aspect: molecular function
Evidence codes: IBA biological aspect of ancestor; IDA direct assay; IEA electronic annotation; IGI genetic interaction; IMP mutant phenotype

Genes annotated directly (5):
- p2rx3a (purinergic receptor P2X, ligand-gated ion channel, 3a): enables, IDA PMID:10869573; IGI with UniProtKB:P49653 PMID:10869573; IDA PMID:10987841; IDA PMID:14580944; 2 more
- p2rx5 (purinergic receptor P2X, ligand-gated ion channel, 5): enables, IDA PMID:12127972; IDA PMID:14580944; IDA PMID:18850305; IMP PMID:18850305; 2 more
- p2rx3b (purinergic receptor P2X, ligand-gated ion channel, 3b): enables, IDA PMID:14580944; IEA; IBA
- p2rx8 (purinergic receptor P2X, ligand-gated ion channel, 8): enables, IDA PMID:14580944; IEA
- p2rx4a (purinergic receptor P2X, ligand-gated ion channel, 4a): enables, IDA PMID:12127972; IDA PMID:14580944; IDA PMID:25175421; IDA PMID:25597706; 2 more
